arsenite methyltransferase activity
Sus scrofa, Gene Ontology annotations

Catalysis of the reaction: S-adenosyl-L-methionine + arsenite = S-adenosyl-L-homocysteine + methylarsonate.

Identifier: GO:0030791
Parent terms: is a S-adenosylmethionine-dependent methyltransferase activity
Aspect: molecular function
Evidence codes: IEA electronic annotation

Genes annotated directly (2):
- AS3MT (arsenite methyltransferase): enables, IEA
- HEMK2 (HemK methyltransferase 2, ETF1 glutamine and histone H4 lysine): enables, IEA
